Human adenovirus 52 DBP (gene: DBP)
Homo sapiens, Enrichr library Virus-Host PPI P-HIPSTer 2020

Set type: human proteins that interact, or are predicted to interact, with a virus or viral protein
Resource: http://phipster.org/

Genes (18):
- UBC (ubiquitin C)
- NPM1 (nucleophosmin 1)
- APP (amyloid beta precursor protein)
- GRB2 (growth factor receptor bound protein 2)
- SFN (stratifin)
- YWHAG (tyrosine 3-monooxygenase/tryptophan 5-monooxygenase activation protein gamma)
- YWHAB (tyrosine 3-monooxygenase/tryptophan 5-monooxygenase activation protein beta)
- YWHAZ (tyrosine 3-monooxygenase/tryptophan 5-monooxygenase activation protein zeta)
- CTNNB1 (catenin beta 1)
- YWHAH (tyrosine 3-monooxygenase/tryptophan 5-monooxygenase activation protein eta)
- TRIB3 (tribbles pseudokinase 3)
- EP300 (EP300 lysine acetyltransferase)
- MACF1 (microtubule actin crosslinking factor 1)
- MSN (moesin)
- YWHAE (tyrosine 3-monooxygenase/tryptophan 5-monooxygenase activation protein epsilon)
- YWHAQ (tyrosine 3-monooxygenase/tryptophan 5-monooxygenase activation protein theta)
- CHERP (calcium homeostasis endoplasmic reticulum protein)
- CDK2 (cyclin dependent kinase 2)
